# lumenal side of lysosomal membrane (GO:0098575)

Organism: Homo sapiens
Source: miEAA, GO Annotations indirect mature

microRNAs (111):
- hsa-let-7b-5p
- hsa-let-7e-5p
- hsa-miR-105-5p
- hsa-miR-106a-3p
- hsa-miR-106a-5p
- hsa-miR-106b-5p
- hsa-miR-10a-5p
- hsa-miR-1296-5p
- hsa-miR-1297
- hsa-miR-130a-3p
- hsa-miR-130b-3p
- hsa-miR-130b-5p
- hsa-miR-142-5p
- hsa-miR-149-5p
- hsa-miR-151a-5p
- hsa-miR-155-5p
- hsa-miR-15a-5p
- hsa-miR-15b-5p
- hsa-miR-16-5p
- hsa-miR-17-5p
- hsa-miR-1910-5p
- hsa-miR-1914-5p
- hsa-miR-195-5p
- hsa-miR-204-3p
- hsa-miR-205-5p
- hsa-miR-20a-5p
- hsa-miR-20b-5p
- hsa-miR-221-5p
- hsa-miR-25-3p
- hsa-miR-26a-5p
- hsa-miR-26b-5p
- hsa-miR-301a-3p
- hsa-miR-301b-3p
- hsa-miR-3064-3p
- hsa-miR-3179
- hsa-miR-3192-5p
- hsa-miR-32-3p
- hsa-miR-3202
- hsa-miR-320a-3p
- hsa-miR-324-3p
- hsa-miR-326
- hsa-miR-330-5p
- hsa-miR-331-3p
- hsa-miR-338-5p
- hsa-miR-33a-3p
- hsa-miR-33a-5p
- hsa-miR-340-5p
- hsa-miR-3609
- hsa-miR-365a-3p
- hsa-miR-365b-3p
- hsa-miR-3666
- hsa-miR-3667-3p
- hsa-miR-3671
- hsa-miR-3692-3p
- hsa-miR-424-5p
- hsa-miR-4272
- hsa-miR-4295
- hsa-miR-4307
- hsa-miR-4314
- hsa-miR-4436b-5p
- hsa-miR-4465
- hsa-miR-4467
- hsa-miR-448
- hsa-miR-4524a-5p
- hsa-miR-4524b-5p
- hsa-miR-454-3p
- hsa-miR-4646-5p
- hsa-miR-4747-5p
- hsa-miR-4796-3p
- hsa-miR-486-3p
- hsa-miR-497-5p
- hsa-miR-503-5p
- hsa-miR-5089-3p
- hsa-miR-5196-5p
- hsa-miR-519a-3p
- hsa-miR-519b-3p
- hsa-miR-519c-3p
- hsa-miR-519d-3p
- hsa-miR-526b-3p
- hsa-miR-548ah-5p
- hsa-miR-5590-3p
- hsa-miR-5697
- hsa-miR-580-3p
- hsa-miR-587
- hsa-miR-607
- hsa-miR-6074
- hsa-miR-615-3p
- hsa-miR-619-5p
- hsa-miR-625-3p
- hsa-miR-646
- hsa-miR-6506-5p
- hsa-miR-6509-3p
- hsa-miR-6509-5p
- hsa-miR-6734-3p
- hsa-miR-6770-3p
- hsa-miR-6801-3p
- hsa-miR-6805-5p
- hsa-miR-6810-3p
- hsa-miR-6820-5p
- hsa-miR-6826-3p
- hsa-miR-6838-3p
- hsa-miR-6838-5p
- hsa-miR-6868-3p
- hsa-miR-760
- hsa-miR-7853-5p
- hsa-miR-802
- hsa-miR-8073
- hsa-miR-877-5p
- hsa-miR-92a-3p
- hsa-miR-93-5p
- hsa-miR-941
